Organism: Saccharomyces cerevisiae S288C
Source: Saccharomyces Genome Database phenotype annotations

Genes whose perturbation gives this phenotype (1):
- YBL036C (pyridoxal phosphate homeostasis protein): null, classical genetics, glucose PMID:37451483

Phenotype: chemical compound accumulation: increased (pyridoxine)
Parent terms: is a chemical compound accumulation: increased
